Abnormal Epidermis Stratum Granulosum Morphology MP:0001239
Mus musculus, Enrichr library MGI Mammalian Phenotype Level 4 2024

Set type: genes associated with a phenotype
Resource: http://www.informatics.jax.org/

Genes (35):
- Lbr (lamin B receptor)
- Pkp1 (plakophilin 1)
- Cdsn (corneodesmosin)
- Krt10 (keratin 10)
- Crh (corticotropin releasing hormone)
- Sfn (stratifin)
- Jup (junction plakoglobin)
- Foxn1 (forkhead box N1)
- Zfp750 (zinc finger protein 750)
- Egfr (epidermal growth factor receptor)
- Vdr (vitamin D (1,25-dihydroxyvitamin D3) receptor)
- Hr (Hr, lysine demethylase and nuclear receptor corepressor)
- Chuk (conserved helix-loop-helix ubiquitous kinase)
- Slurp1 (secreted Ly6/Plaur domain containing 1)
- Sav1 (salvador family WW domain containing 1)
- Alox12b (arachidonate 12-lipoxygenase, 12R type)
- Cyp7a1 (cytochrome P450, family 7, subfamily a, polypeptide 1)
- Acer1 (alkaline ceramidase 1)
- B4galt1 (UDP-Gal:betaGlcNAc beta 1,4- galactosyltransferase, polypeptide 1)
- St14 (suppression of tumorigenicity 14 (colon carcinoma))
- Aldh3a2 (aldehyde dehydrogenase family 3, subfamily A2)
- Bcl11b (B cell leukemia/lymphoma 11B)
- Gba1 (glucosylceramidase beta 1)
- Klf4 (Kruppel-like transcription factor 4 (gut))
- Gja1 (gap junction protein, alpha 1)
- Nfkbia (nuclear factor of kappa light polypeptide gene enhancer in B cells inhibitor, alpha)
- Krt9 (keratin 9)
- Ercc2 (excision repair cross-complementing rodent repair deficiency, complementation group 2)
- Lmna (lamin A)
- Dkc1 (dyskeratosis congenita 1, dyskerin)
- Grhl3 (grainyhead like transcription factor 3)
- Elovl3 (ELOVL fatty acid elongase 3)
- Sharpin (SHANK-associated RH domain interacting protein)
- Gab1 (growth factor receptor bound protein 2-associated protein 1)
- Spink5 (serine peptidase inhibitor, Kazal type 5)
